GO term: alpha,alpha-trehalase activity
Species: Xenopus laevis
Database: Gene Ontology annotations
Description: Catalysis of the reaction: alpha,alpha-trehalose + H2O = 2 D-glucose.
Identifier: GO:0004555
Parent terms: is a trehalase activity
Aspect: molecular function
Evidence codes: IEA electronic annotation

Genes annotated directly (1):
- treh.L (trehalase L homeolog): enables, IEA
